GO term: procollagen-proline 4-dioxygenase complex
Species: Caenorhabditis elegans
Database: Gene Ontology annotations
Description: A protein complex that catalyzes the formation of procollagen trans-4-hydroxy-L-proline and succinate from procollagen L-proline and 2-oxoglutarate, requiring Fe2+ and ascorbate. Contains two alpha subunits that contribute to most parts of the catalytic sites, and two beta subunits that are identical to protein-disulfide isomerase.
Identifier: GO:0016222
Parent terms: is a endoplasmic reticulum protein-containing complex; is a oxidoreductase complex
Aspect: cellular component
Evidence codes: IBA biological aspect of ancestor; IDA direct assay

Genes annotated directly (2):
- pdi-2 (Protein disulfide-isomerase 2): part of, IDA PMID:18276589
- phy-4 (Fe2OG dioxygenase domain-containing protein): part of, IDA PMID:18276589; IBA

Genes annotated directly: part of, IBA (5):
- C14E2.4 (Fe2OG dioxygenase domain-containing protein)
- dpy-18 (Prolyl 4-hydroxylase subunit alpha-1)
- phy-2 (Prolyl 4-hydroxylase subunit alpha-2)
- phy-3 (Fe2OG dioxygenase domain-containing protein)
- Y43F8B.19 (Fe2OG dioxygenase domain-containing protein)
